Organism: Homo sapiens
Source: singleCellBase
Tissue: Heart

Markers, PMID 31589297 (12):
- BPGM (bisphosphoglycerate mutase)
- GYPA (glycophorin A (MNS blood group))
- GYPB (glycophorin B (MNS blood group))
- HBA1 (hemoglobin subunit alpha 1)
- HBA2 (hemoglobin subunit alpha 2)
- HBB (hemoglobin subunit beta)
- HBG1 (hemoglobin subunit gamma 1)
- HBM (hemoglobin subunit mu)
- HBQ1 (hemoglobin subunit theta 1)
- HBZ (hemoglobin subunit zeta)
- HEMGN (hemogen)
- UROD (uroporphyrinogen decarboxylase)

Cell type: Eb2, Heart
Papers: Cell atlas of the foetal Human heart and implications for autoimmune-mediated congenital heart block
